microRNA set: filopodium (GO:0030175)
Species: Mus musculus
Database: miEAA, GO Annotations indirect mature

microRNAs (141):
- mmu-miR-3072-3p
- mmu-miR-3473a
- mmu-miR-466b-3p
- mmu-miR-466f
- mmu-miR-741-3p
- mmu-miR-133a-3p
- mmu-miR-329-3p
- mmu-miR-3065-5p
- mmu-miR-377-3p
- mmu-miR-1943-5p
- mmu-miR-190a-5p
- mmu-miR-30c-5p
- mmu-miR-466a-3p
- mmu-miR-466d-5p
- mmu-miR-290a-5p
- mmu-miR-181a-5p
- mmu-miR-425-5p
- mmu-miR-3062-5p
- mmu-miR-466l-5p
- mmu-miR-872-5p
- mmu-miR-466k
- mmu-miR-466n-3p
- mmu-miR-337-5p
- mmu-miR-434-3p
- mmu-miR-3095-5p
- mmu-miR-301b-3p
- mmu-miR-298-5p
- mmu-miR-1912-3p
- mmu-miR-339-5p
- mmu-miR-706
- mmu-miR-362-3p
- mmu-miR-330-5p
- mmu-miR-10b-5p
- mmu-miR-297b-3p
- mmu-miR-340-5p
- mmu-miR-208a-5p
- mmu-miR-466i-3p
- mmu-miR-344f-5p
- mmu-miR-344d-3p
- mmu-let-7e-5p
- mmu-miR-466e-3p
- mmu-miR-466c-3p
- mmu-miR-297a-5p
- mmu-miR-27b-3p
- mmu-miR-410-3p
- mmu-miR-19a-3p
- mmu-miR-345-3p
- mmu-miR-709
- mmu-miR-98-5p
- mmu-miR-144-3p
- mmu-miR-297c-5p
- mmu-miR-1907
- mmu-miR-466m-5p
- mmu-miR-7229-3p
- mmu-miR-30e-5p
- mmu-miR-17-5p
- mmu-let-7c-5p
- mmu-miR-7042-5p
- mmu-miR-19b-3p
- mmu-miR-24-3p
- mmu-miR-195a-5p
- mmu-miR-694
- mmu-miR-138-5p
- mmu-miR-136-5p
- mmu-miR-7b-5p
- mmu-let-7d-5p
- mmu-miR-467f
- mmu-miR-669c-3p
- mmu-miR-1192
- mmu-miR-27a-3p
- mmu-miR-466o-3p
- mmu-let-7i-5p
- mmu-miR-466j
- mmu-miR-466l-3p
- mmu-miR-669m-3p
- mmu-miR-320-3p
- mmu-miR-466m-3p
- mmu-miR-1a-3p
- mmu-let-7g-5p
- mmu-miR-34b-5p
- mmu-miR-672-5p
- mmu-miR-292a-5p
- mmu-miR-495-3p
- mmu-miR-541-5p
- mmu-let-7f-5p
- mmu-miR-30a-5p
- mmu-miR-669m-5p
- mmu-miR-1961
- mmu-miR-1933-3p
- mmu-miR-342-3p
- mmu-miR-206-3p
- mmu-miR-338-5p
- mmu-miR-466p-3p
- mmu-miR-1894-5p
- mmu-miR-344e-3p
- mmu-miR-10a-5p
- mmu-miR-223-3p
- mmu-miR-466q
- mmu-miR-297b-5p
- mmu-miR-31-5p
- mmu-miR-1906
- mmu-miR-3066-5p
- mmu-miR-669f-3p
- mmu-miR-758-3p
- mmu-miR-15b-5p
- mmu-miR-466d-3p
- mmu-miR-26a-5p
- mmu-miR-5098
- mmu-miR-497a-5p
- mmu-miR-3097-5p
- mmu-miR-9-5p
- mmu-miR-15a-5p
- mmu-miR-362-5p
- mmu-miR-322-5p
- mmu-miR-673-5p
- mmu-miR-532-5p
- mmu-miR-466h-5p
- mmu-miR-149-5p
- mmu-miR-1942
- mmu-miR-5101
- mmu-miR-511-5p
- mmu-miR-467g
- mmu-let-7a-5p
- mmu-miR-3079-5p
- mmu-let-7b-5p
- mmu-miR-466f-3p
- mmu-miR-202-3p
- mmu-miR-684
- mmu-miR-760-5p
- mmu-miR-185-5p
- mmu-miR-210-3p
- mmu-miR-1199-5p
- mmu-miR-324-3p
- mmu-miR-672-3p
- mmu-miR-882
- mmu-miR-466n-5p
- mmu-miR-16-5p
- mmu-miR-3473c
- mmu-miR-124-3p
- mmu-miR-466i-5p
- mmu-miR-453
